Relations of Homo sapiens RPL4 in curated interaction databases, through Pathway Commons (part 1 of 2)

RPL4 interacts with AAR2 (BioGRID) [PMID 28515276]; AATF (BioGRID) [PMID 33961781]; ABCE1 (BioGRID) [PMID 26344197, 35271311]; ABT1 (BioGRID) [PMID 33961781]; ACE2 (BioGRID) [PMID 36057605, 36584595]; ACTB (IntAct) [PMID 27184079]; ADARB1 (BioGRID) [PMID 32433965, 33961781]; AGO1 (IntAct) [PMID 17932509]; AGO2 (IntAct) [PMID 17932509]; AGR2 (BioGRID) [PMID 30575818]; AHCY (IntAct) [PMID 28877994]; AHDC1 (BioGRID) [PMID 33961781]; ANKRD55 (BioGRID) [PMID 31620119]; ANLN (BioGRID) [PMID 31586073]; APBB1 (BioGRID) [PMID 16055720]; APEX1 (BioGRID) [PMID 28986522]; API5 (BioGRID) [PMID 27684187]; APOE (BioGRID) [PMID 21163940, 27684187]; ARF1 (BioGRID) [PMID 35844135]; ARHGAP24 (BioGRID) [PMID 36168627]; ARIH2 (BioGRID) [PMID 31253590]; ARL4D (BioGRID) [PMID 35844135]; ARL6 (BioGRID) [PMID 35844135]; ARMC5 (BioGRID) [PMID 35687106]; ARNT (BioGRID) [PMID 27684187].
RPL4 interacts with ARRB2 (IntAct/BioGRID) [PMID 17620599]; ATF1 (BioGRID) [PMID 25192599]; ATG13 (BioGRID) [PMID 35271311]; ATOH1 (BioGRID) [PMID 27542412]; ATP5F1B (BioGRID) [PMID 22939629]; ATXN2 (BioGRID) [PMID 35271311]; AURKB (BioGRID) [PMID 31586073]; BAG1 (BioGRID) [PMID 34428256]; BAG5 (BioGRID) [PMID 32850835]; BAP1 (BioGRID) [PMID 35446349]; BBX (BioGRID) [PMID 33961781]; BCCIP (BioGRID) [PMID 35271311]; BEND7 (BioGRID) [PMID 33961781]; BIRC3 (BioGRID) [PMID 30948266]; BMI1 (IntAct) [PMID 34316702]; BMP4 (BioGRID) [PMID 27684187]; BMS1 (BioGRID) [PMID 33961781]; BOP1 (BioGRID) [PMID 33961781]; BRCA1 (BioGRID) [PMID 26831064]; BRD3 (IntAct/BioGRID) [PMID 30021884]; BRD4 (BioGRID) [PMID 31239290]; BRD7 (BioGRID) [PMID 30940648]; BRIX1 (BioGRID) [PMID 26344197, 33961781]; BTF3 (BioGRID) [PMID 33644029]; BTRC (BioGRID) [PMID 36199071].
RPL4 interacts with BUD13 (BioGRID) [PMID 33961781]; C7orf50 (BioGRID) [PMID 33961781]; C8orf33 (BioGRID) [PMID 33961781]; CAND1 (IntAct/BioGRID) [PMID 21145461]; CAPRIN1 (BioGRID) [PMID 35271311]; CAPZB (BioGRID) [PMID 35271311]; CCDC124 (BioGRID) [PMID 35271311]; CCDC137 (BioGRID) [PMID 33961781]; CCDC140 (BioGRID) [PMID 33961781]; CCNF (BioGRID) [PMID 33729478, 36114006]; CD81 (BioGRID) [PMID 23463506]; CDC37 (BioGRID/HPRD) [PMID 14743216, 35831314]; CDK12 (BioGRID) [PMID 33961781]; CDK13 (BioGRID) [PMID 33961781]; CDK7 (BioGRID) [PMID 36042349]; CDK9 (BioGRID) [PMID 26209609]; CEBPZ (BioGRID) [PMID 33961781]; CENPC (BioGRID) [PMID 33961781]; CENPN (BioGRID) [PMID 33961781]; CENPO (BioGRID) [PMID 33961781]; CENPQ (BioGRID) [PMID 33961781]; CENPU (BioGRID) [PMID 33961781]; CENPV (BioGRID) [PMID 33961781]; CEP135 (IntAct) [PMID 35709258]; CEP170 (IntAct) [PMID 35709258].
RPL4 interacts with CEP192 (IntAct) [PMID 35709258]; CEP250 (BioGRID) [PMID 23443559]; CEP63 (IntAct) [PMID 35709258]; CFTR (IntAct) [PMID 29924966, 36012204]; CHD3 (BioGRID) [PMID 28977666]; CHD4 (BioGRID) [PMID 28977666]; CHERP (BioGRID) [PMID 33961781]; CHMP4B (BioGRID) [PMID 31586073]; CHMP4C (BioGRID) [PMID 31586073]; CHUK (HPRD) [PMID 14743216]; CIC (BioGRID) [PMID 29844126]; CIT (BioGRID) [PMID 31586073]; CMAS (BioGRID) [PMID 35271311]; CNBP (IntAct/BioGRID) [PMID 28514442, 33961781]; COPE (BioGRID) [PMID 27684187]; COPS5 (IntAct/BioGRID) [PMID 21145461]; COPS6 (IntAct/BioGRID) [PMID 21145461]; CRY1 (IntAct) [PMID 23133559]; CRYZ (IntAct/BioGRID) [PMID 30021884]; CSNK1A1 (BioGRID) [PMID 27684187]; CSNK2A1 (BioGRID) [PMID 35271311]; CTBP1 (IntAct) [PMID 31041561]; CTCF (BioGRID) [PMID 33961781, 35271311]; CTNNB1 (BioGRID) [PMID 27684187]; CTTN (IntAct) [PMID 28877994].
RPL4 interacts with CUL1 (IntAct/BioGRID) [PMID 21145461]; CUL2 (IntAct/BioGRID) [PMID 21145461]; CUL3 (IntAct/BioGRID) [PMID 21145461, 35563538]; CUL4A (IntAct/BioGRID) [PMID 21145461]; CUL4B (IntAct/BioGRID) [PMID 21145461]; CUL5 (IntAct/BioGRID) [PMID 21145461]; CYLD (BioGRID) [PMID 27591049]; DAP3 (BioGRID) [PMID 33961781]; DARS1 (BioGRID) [PMID 35271311]; DCAF1 (BioGRID) [PMID 33961781]; DCUN1D1 (IntAct/BioGRID) [PMID 21145461]; DDRGK1 (BioGRID) [PMID 32807901]; DDX10 (BioGRID) [PMID 33961781]; DDX18 (BioGRID) [PMID 33961781]; DDX21 (BioGRID) [PMID 33961781, 35271311]; DDX24 (BioGRID) [PMID 26344197, 33961781]; DDX27 (BioGRID) [PMID 33961781]; DDX31 (BioGRID) [PMID 33961781]; DDX3X (BioGRID) [PMID 34445801, 35831314]; DDX50 (BioGRID) [PMID 33961781]; DDX51 (BioGRID) [PMID 33961781]; DDX52 (BioGRID) [PMID 33961781]; DDX54 (BioGRID) [PMID 33961781]; DDX56 (BioGRID) [PMID 33961781]; DDX6 (IntAct/BioGRID) [PMID 26184334, 35271311].
RPL4 interacts with DGCR8 (BioGRID) [PMID 33961781]; DHFR2 (BioGRID) [PMID 34079125]; DHX30 (BioGRID) [PMID 33961781, 35271311]; DHX57 (BioGRID) [PMID 33961781, 35271311]; DHX9 (BioGRID) [PMID 35271311]; DKC1 (BioGRID) [PMID 33961781]; DNAJB6 (BioGRID) [PMID 33957083]; DNAJB7 (BioGRID) [PMID 33957083]; DNAJC1 (BioGRID) [PMID 33957083]; DNAJC15 (BioGRID) [PMID 33957083]; DNAJC16 (BioGRID) [PMID 33957083]; DNAJC19 (BioGRID) [PMID 33957083]; DNAJC2 (BioGRID) [PMID 33957083, 35271311]; DNAJC21 (BioGRID) [PMID 33957083]; DNAJC25 (BioGRID) [PMID 33957083]; DNAJC28 (BioGRID) [PMID 33957083]; DNAJC8 (BioGRID) [PMID 33957083]; DNTTIP2 (BioGRID) [PMID 33961781]; DRG1 (BioGRID) [PMID 33957083, 35271311]; DTX3 (BioGRID) [PMID 33403043]; DUX4 (IntAct/BioGRID) [PMID 26816005]; DUX4L9 (IntAct/BioGRID) [PMID 26816005]; DYRK2 (BioGRID) [PMID 19287380]; EBNA1BP2 (BioGRID) [PMID 33961781]; ECT2 (BioGRID) [PMID 31586073].
RPL4 interacts with EEF1A1 (BioGRID) [PMID 22939629, 26344197]; EEF1A2 (BioGRID) [PMID 26344197]; EEF1G (IntAct) [PMID 16169070]; EEF2 (BioGRID) [PMID 22939629, 35271311]; EFTUD2 (BioGRID) [PMID 28515276]; EGFR (BioGRID) [PMID 24797263]; EIF2S1 (BioGRID) [PMID 35271311]; EIF2S3 (BioGRID) [PMID 35271311]; EIF3A (BioGRID) [PMID 35271311]; EIF3CL (BioGRID) [PMID 35271311]; EIF3E (IntAct/BioGRID) [PMID 26496610]; EIF3G (BioGRID) [PMID 35271311]; EIF3H (BioGRID) [PMID 32269044]; EIF3K (BioGRID) [PMID 35271311]; EIF3M (BioGRID) [PMID 35271311]; EIF4A3 (IntAct/BioGRID) [PMID 23084401]; EIF4G3 (BioGRID) [PMID 35271311]; EIF5 (BioGRID) [PMID 35271311]; EIF6 (BioGRID) [PMID 22939629, 26344197, 35271311]; ELOVL5 (BioGRID) [PMID 34079125]; EMC9 (BioGRID) [PMID 35271311]; ENY2 (BioGRID) [PMID 35271311]; EPB41L4B (BioGRID) [PMID 33961781]; ESR1 (IntAct/BioGRID) [PMID 21182205]; ESR2 (IntAct) [PMID 25604459].
RPL4 interacts with EXOSC10 (BioGRID) [PMID 33961781]; EZH2 (BioGRID) [PMID 36517590]; FAF1 (BioGRID) [PMID 28443643]; FAM111A (BioGRID) [PMID 33961781]; FAM90A1 (IntAct) [PMID 35016035]; FANCD2 (BioGRID) [PMID 31180492]; FAU (IntAct) [PMID 25901680, 29143818]; FBL (BioGRID/HPRD) [PMID 14743216, 22939629]; FBP1 (BioGRID) [PMID 32041737]; FBXO42 (BioGRID) [PMID 36129980]; FBXO6 (BioGRID) [PMID 22268729]; FBXW7 (BioGRID) [PMID 33658012]; FCF1 (BioGRID) [PMID 33961781]; FGF11 (BioGRID) [PMID 28027390]; FGFBP1 (BioGRID) [PMID 33961781]; FN1 (IntAct/BioGRID) [PMID 19738201]; FOLR1 (BioGRID) [PMID 34185411]; FOXO1 (BioGRID) [PMID 36964488]; FTSJ3 (BioGRID) [PMID 26344197, 33961781]; FUS (IntAct/BioGRID) [PMID 25192599, 27460707]; G3BP1 (BioGRID) [PMID 35271311]; G3BP2 (BioGRID) [PMID 35271311]; GABARAP (IntAct) [PMID 20562859]; GABARAPL1 (IntAct) [PMID 20562859]; GABARAPL2 (IntAct) [PMID 20562859].
RPL4 interacts with GAN (BioGRID) [PMID 26460568]; GAR1 (BioGRID) [PMID 33961781]; GJA1 (BioGRID) [PMID 35391932]; GLDC (BioGRID) [PMID 34244482]; GLUD1 (BioGRID) [PMID 35271311]; GLYR1 (BioGRID) [PMID 33961781]; GNL1 (BioGRID) [PMID 35271311]; GNL2 (BioGRID) [PMID 33961781]; GNL3 (BioGRID) [PMID 22939629, 35271311]; GPATCH4 (IntAct/BioGRID) [PMID 28514442, 33961781]; GRB2 (IntAct) [PMID 12577067]; GRB7 (IntAct/BioGRID) [PMID 31980649]; GREB1L (IntAct/BioGRID) [PMID 30021884]; GRK5 (BioGRID) [PMID 22952844]; GRSF1 (BioGRID) [PMID 32877691]; GRWD1 (BioGRID) [PMID 29991511]; GSK3A (BioGRID) [PMID 27684187]; GSPT1 (BioGRID) [PMID 35271311]; GTF3C1 (BioGRID) [PMID 33961781]; GTF3C2 (BioGRID) [PMID 33961781]; GTPBP10 (BioGRID) [PMID 33961781]; GTPBP2 (BioGRID) [PMID 33961781]; GTPBP4 (BioGRID) [PMID 26344197, 33961781]; GZF1 (BioGRID) [PMID 33961781]; H1-1 (BioGRID) [PMID 33961781].
RPL4 interacts with H1-10 (BioGRID) [PMID 35271311]; H1-4 (BioGRID) [PMID 33961781]; H1-5 (BioGRID) [PMID 33961781]; H2AC21 (BioGRID) [PMID 33961781]; H2AX (BioGRID) [PMID 33961781]; H4C1 (BioGRID) [PMID 30804502]; H4C11 (BioGRID) [PMID 30804502]; H4C12 (BioGRID) [PMID 30804502]; H4C13 (BioGRID) [PMID 30804502]; H4C14 (BioGRID) [PMID 30804502]; H4C15 (BioGRID) [PMID 30804502]; H4C16 (BioGRID) [PMID 30804502]; H4C2 (BioGRID) [PMID 30804502]; H4C3 (BioGRID) [PMID 30804502]; H4C4 (BioGRID) [PMID 30804502]; H4C5 (BioGRID) [PMID 30804502]; H4C6 (BioGRID) [PMID 30804502]; H4C8 (BioGRID) [PMID 30804502]; H4C9 (BioGRID) [PMID 30804502]; HBP1 (BioGRID) [PMID 29911972]; HDAC2 (BioGRID) [PMID 30737378]; HDAC5 (BioGRID) [PMID 21081666]; HDAC6 (BioGRID) [PMID 35676659]; HERC5 (BioGRID) [PMID 33961781]; HMGB1 (IntAct/BioGRID) [PMID 29721183].
RPL4 interacts with HMGB2 (BioGRID) [PMID 35271311]; HNRNPCL3 (BioGRID) [PMID 35271311]; HNRNPCL4 (BioGRID) [PMID 35271311]; HNRNPU (IntAct/BioGRID) [PMID 26496610]; HP1BP3 (BioGRID) [PMID 33961781]; HRAS (IntAct) [PMID 34591642]; HSF1 (BioGRID) [PMID 36339263]; HSP90AA1 (BioGRID/HPRD) [PMID 14743216, 35831314]; HSP90AB1 (BioGRID/HPRD) [PMID 14743216, 35831314]; HSPA5 (BioGRID) [PMID 36042349]; HTT (IntAct/BioGRID) [PMID 23275563, 32814053]; HUWE1 (BioGRID) [PMID 25147182]; IARS1 (BioGRID) [PMID 35271311]; ICAM1 (BioGRID) [PMID 23463506]; IFI16 (BioGRID) [PMID 31665637]; IGF2BP3 (BioGRID) [PMID 35031058, 35271311]; IGSF8 (BioGRID) [PMID 23463506]; IKBKB (BioGRID/HPRD) [PMID 14743216, 35831314]; IKBKG (HPRD) [PMID 14743216]; IL17B (BioGRID) [PMID 33961781]; IL32 (BioGRID) [PMID 25178676]; ILF2 (BioGRID) [PMID 22939629]; ILF3 (BioGRID) [PMID 22939629, 35271311]; INO80 (BioGRID) [PMID 33961781]; INO80B (BioGRID) [PMID 28561026].
RPL4 interacts with INS (BioGRID) [PMID 32457219]; IQCA1L (IntAct/BioGRID) [PMID 30021884]; IQGAP1 (BioGRID) [PMID 27684187]; ITFG1 (BioGRID) [PMID 25437307]; ITGA4 (BioGRID) [PMID 22623428]; ITGB3BP (BioGRID) [PMID 33961781]; JUN (IntAct) [PMID 25609649]; KBTBD4 (BioGRID) [PMID 33417871]; KDF1 (BioGRID) [PMID 32239614]; KIF14 (BioGRID) [PMID 31586073]; KIF20A (BioGRID) [PMID 31586073]; KIF23 (BioGRID) [PMID 31586073]; KIN (BioGRID) [PMID 24140279]; KNOP1 (BioGRID) [PMID 33961781]; KRAS (BioGRID) [PMID 27684187]; KRI1 (BioGRID) [PMID 33961781]; KRR1 (BioGRID) [PMID 33961781]; KTN1 (BioGRID) [PMID 35271311]; L1TD1 (IntAct) [PMID 25702638]; LARP7 (BioGRID) [PMID 29845934]; LENG8 (BioGRID) [PMID 33961781]; LGALS9 (BioGRID) [PMID 31995728]; LIN28A (IntAct/BioGRID) [PMID 33961781, 34816099]; LLPH (BioGRID) [PMID 33961781]; LNX1 (BioGRID) [PMID 29121065].
RPL4 interacts with LOXL2 (BioGRID) [PMID 31409639]; LRRC31 (BioGRID) [PMID 33005030]; LRRC59 (BioGRID) [PMID 32788342]; LSG1 (BioGRID) [PMID 35271311]; LUC7L (BioGRID) [PMID 33961781]; LYAR (BioGRID) [PMID 33961781]; MACROH2A2 (IntAct/BioGRID) [PMID 28514442]; MAFB (BioGRID) [PMID 31822558]; MAGEB10 (IntAct/BioGRID) [PMID 28514442, 33961781]; MAGEB2 (BioGRID) [PMID 33961781, 35271311]; MAGOH (IntAct/BioGRID) [PMID 23084401]; MAK16 (IntAct/BioGRID) [PMID 28514442, 33961781]; MAP1LC3A (IntAct/BioGRID) [PMID 20562859, 22963397]; MAP1LC3B (IntAct) [PMID 20562859]; MAP2K3 (BioGRID) [PMID 27684187]; MAP3K1 (IntAct/DIP/BioGRID) [PMID 14743216]; MAP3K14 (IntAct/DIP/BioGRID/HPRD) [PMID 14743216, 31980649]; MAPT (IntAct) [PMID 26269332, 35063084]; MATR3 (BioGRID) [PMID 29511296]; MBD4 (BioGRID) [PMID 31476572]; MDM2 (BioGRID) [PMID 26908445, 34117220]; MEN1 (BioGRID) [PMID 35850772]; MEPCE (BioGRID) [PMID 29845934]; METAP2 (BioGRID) [PMID 35271311]; METTL14 (IntAct/BioGRID) [PMID 29507755].
RPL4 interacts with MICALL2 (BioGRID) [PMID 36307841]; MINDY4 (BioGRID) [PMID 29795372]; MKI67 (IntAct/BioGRID) [PMID 30021884]; MOSPD2 (IntAct) [PMID 29858488]; MPHOSPH10 (BioGRID) [PMID 33961781]; MRPL13 (BioGRID) [PMID 33961781]; MRPL18 (IntAct/DIP) [PMID 25866880]; MRPL35 (BioGRID) [PMID 33961781]; MRPL52 (BioGRID) [PMID 33961781]; MRPL55 (BioGRID) [PMID 33961781]; MRPL58 (BioGRID) [PMID 22939629]; MRPS10 (BioGRID) [PMID 33961781]; MRPS11 (BioGRID) [PMID 33961781]; MRPS24 (BioGRID) [PMID 33961781]; MRPS25 (BioGRID) [PMID 33961781]; MRPS26 (BioGRID) [PMID 33961781]; MRPS27 (BioGRID) [PMID 33961781]; MRPS31 (BioGRID) [PMID 33961781]; MRPS33 (BioGRID) [PMID 33961781]; MRPS34 (BioGRID) [PMID 33961781]; MRPS35 (BioGRID) [PMID 33961781]; MRPS5 (BioGRID) [PMID 33961781]; MRPS7 (BioGRID) [PMID 33961781]; MRPS9 (BioGRID) [PMID 33961781]; MTDH (IntAct/BioGRID) [PMID 22199357, 34591612, 35271311].
RPL4 interacts with MTF1 (BioGRID) [PMID 28416769]; MYB (BioGRID) [PMID 20604807]; MYBBP1A (BioGRID) [PMID 22939629, 33961781]; MYC (BioGRID) [PMID 29467282, 35013218, 36424410]; MYCN (BioGRID) [PMID 35013218]; NAA40 (BioGRID) [PMID 33916271]; NAPA (IntAct) [PMID 28877994]; NAPG (IntAct) [PMID 28877994]; NAT10 (BioGRID) [PMID 33961781]; NCAPH (BioGRID) [PMID 35271311]; NCBP3 (IntAct) [PMID 32960270]; NCL (BioGRID) [PMID 22939629, 27049334, 33961781, 35271311]; NCLN (BioGRID) [PMID 35271311]; NDN (BioGRID) [PMID 32529326]; NDRG1 (IntAct/BioGRID/HPRD) [PMID 17220478]; NEDD8 (IntAct/BioGRID) [PMID 21145461]; NEPRO (BioGRID) [PMID 33961781]; NF2 (BioGRID) [PMID 26549023]; NFX1 (BioGRID) [PMID 31059266]; NGDN (BioGRID) [PMID 33961781]; NIFK (BioGRID) [PMID 22939629, 33961781]; NIP7 (BioGRID) [PMID 26344197, 33961781]; NKRF (BioGRID) [PMID 33961781, 35271311]; NMNAT1 (BioGRID) [PMID 33961781]; NOC2L (BioGRID) [PMID 33961781].
RPL4 interacts with NOC3L (BioGRID) [PMID 26344197, 33961781]; NOL10 (BioGRID) [PMID 33961781]; NOL12 (BioGRID) [PMID 33961781]; NOL6 (BioGRID) [PMID 33961781]; NOL8 (BioGRID) [PMID 33961781]; NOLC1 (BioGRID) [PMID 22939629]; NOM1 (BioGRID) [PMID 33961781]; NOMO3 (BioGRID) [PMID 35271311]; NOP16 (BioGRID) [PMID 33961781]; NOP2 (BioGRID) [PMID 22939629, 33961781]; NOP53 (IntAct/BioGRID) [PMID 28514442, 33961781]; NOP56 (IntAct/BioGRID) [PMID 12777385, 22939629, 26496610]; NOP58 (BioGRID) [PMID 22939629]; NPM1 (IntAct/BioGRID) [PMID 26186194, 26496610, 28514442, 33961781]; NPM3 (BioGRID) [PMID 33961781]; NR2C2 (BioGRID) [PMID 30463901]; NSA2 (BioGRID) [PMID 33961781]; NSD1 (BioGRID) [PMID 33961781]; NSD2 (BioGRID) [PMID 33961781]; NTRK1 (BioGRID) [PMID 25921289]; NUDCD1 (IntAct) [PMID 29021621]; NUDCD2 (BioGRID) [PMID 32665550]; NUFIP2 (BioGRID) [PMID 35271311]; NVL (BioGRID) [PMID 33961781]; NXF1 (IntAct) [PMID 18596238].
RPL4 interacts with OASL (BioGRID) [PMID 33961781]; ODF2 (IntAct) [PMID 35709258]; OGT (BioGRID) [PMID 32994395]; OTUD6B (BioGRID) [PMID 36059274]; PA2G4 (IntAct/BioGRID) [PMID 15064750, 19946338, 33479117, 35271311]; PABPC1 (BioGRID) [PMID 22939629, 26344197, 35271311]; PABPC4 (BioGRID) [PMID 35271311]; PAFAH1B1 (BioGRID) [PMID 37689310]; PAGE4 (BioGRID) [PMID 32698014]; PAK1IP1 (BioGRID) [PMID 33961781]; PAK4 (IntAct) [PMID 29100370]; PALM2AKAP2 (BioGRID) [PMID 35831314]; PAN2 (BioGRID) [PMID 23398456]; PANX1 (BioGRID) [PMID 34079125]; PATZ1 (BioGRID) [PMID 33961781]; PBX2 (BIND/IntAct/HPRD) [PMID 14667819]; PCBP1 (BioGRID) [PMID 27684187]; PCK1 (BioGRID) [PMID 21726808]; PDCD11 (BioGRID) [PMID 33961781]; PDZD8 (BioGRID) [PMID 35271311]; PES1 (BioGRID) [PMID 26344197]; PGR (IntAct) [PMID 33846359]; PHB1 (BioGRID) [PMID 27025967]; PHC2 (BioGRID) [PMID 33961781]; PHF6 (BioGRID) [PMID 22720776].
RPL4 interacts with PHGDH (IntAct) [PMID 28877994]; PIH1D1 (BioGRID) [PMID 28515276]; PIN1 (BioGRID) [PMID 16055720]; PLEKHA4 (BioGRID) [PMID 31091453]; PLEKHA7 (IntAct) [PMID 28877994]; POC5 (IntAct) [PMID 35709258]; POLR1G (BioGRID) [PMID 33961781]; POLRMT (BioGRID) [PMID 33961781]; POP1 (BioGRID) [PMID 33961781]; PPAN (BioGRID) [PMID 33961781]; PPIE (BioGRID) [PMID 27684187]; PPP1CC (IntAct/BioGRID) [PMID 28330616, 30344098]; PPP2R2B (IntAct) [PMID 19156129]; PRC1 (BioGRID) [PMID 31586073]; PRDM15 (BioGRID) [PMID 33961781]; PRDM5 (IntAct/BioGRID) [PMID 28514442]; PRDX2 (BioGRID) [PMID 34117220]; PRKD1 (IntAct/BioGRID) [PMID 31980649]; PRKN (BioGRID) [PMID 24244333, 32929329, 35256949, 35509820]; PRKRA (BioGRID) [PMID 33961781]; PRMT1 (BioGRID) [PMID 34728620]; PRP4K (BioGRID) [PMID 33961781]; PRPF40A (BioGRID) [PMID 16055720]; PRPF8 (BioGRID) [PMID 28515276]; PRR11 (IntAct/BioGRID) [PMID 28514442].
RPL4 interacts with PRRC2A (BioGRID) [PMID 35271311]; PRSS23 (IntAct) [PMID 16169070]; PSMD14 (BioGRID) [PMID 30745168]; PSPC1 (BioGRID) [PMID 35271311]; PTCD3 (BioGRID) [PMID 33961781]; PTGES3 (BioGRID) [PMID 22939629]; PTPN6 (IntAct/BioGRID) [PMID 28675297, 31980649]; PUM3 (IntAct/BioGRID) [PMID 28514442, 33961781]; PURA (BioGRID) [PMID 33961781]; PURB (BioGRID) [PMID 33961781]; PWP2 (BioGRID) [PMID 33961781]; PXN (BIND) [PMID 15163412]; PYHIN1 (BioGRID) [PMID 28077445]; RACK1 (IntAct/BioGRID) [PMID 22939629, 25901680, 29143818, 35271311]; RARA (BioGRID) [PMID 26186194, 26496610, 28514442, 33961781]; RB1CC1 (BioGRID) [PMID 34226595]; RBFOX2 (BioGRID) [PMID 34133714]; RBM19 (BioGRID) [PMID 33961781]; RBM28 (BioGRID) [PMID 33961781, 35271311]; RBM34 (BioGRID) [PMID 33961781, 35271311]; RBM39 (BioGRID) [PMID 28302793]; RBM42 (BioGRID) [PMID 35271311]; RBM4B (BioGRID) [PMID 33961781]; RBM8A (BioGRID) [PMID 35271311]; RBX1 (BioGRID) [PMID 30349055].
RPL4 interacts with RC3H1 (BioGRID) [PMID 26170170, 30209976]; RC3H2 (BioGRID) [PMID 30209976]; RCHY1 (BioGRID) [PMID 34091597]; RECQL4 (BioGRID) [PMID 29229926, 34921745]; REST (BioGRID) [PMID 27976729]; REXO4 (BioGRID) [PMID 33961781]; RIN3 (BioGRID) [PMID 32552912]; RIOK1 (BioGRID) [PMID 21081503]; RIOX1 (BioGRID) [PMID 33961781]; RIOX2 (BioGRID) [PMID 33961781]; RNF113A (BioGRID) [PMID 35819319]; RNF151 (BioGRID) [PMID 33961781]; RNF2 (BioGRID) [PMID 24457600]; RNF4 (BioGRID) [PMID 29180619]; RNPS1 (BioGRID) [PMID 26344197]; RPF1 (BioGRID) [PMID 33961781]; RPF2 (BioGRID) [PMID 33961781]; RPL10 (IntAct/BioGRID) [PMID 22939629, 26344197, 26496610, 33961781, 35271311]; RPL10A (IntAct/BioGRID) [PMID 22939629, 25901680, 26344197, 29143818, 33961781, 35271311 and 1 more]; RPL10L (IntAct/BioGRID) [PMID 22939629, 25901680, 29143818, 33479117]; RPL11 (IntAct/BioGRID) [PMID 22939629, 25901680, 26344197, 26908445, 29143818, 33479117 and 3 more]; RPL12 (BioGRID) [PMID 22939629, 26344197, 33961781, 35831314]; RPL13 (IntAct/BioGRID) [PMID 22939629, 25901680, 26344197, 29143818, 33479117, 33961781 and 2 more]; RPL13A (IntAct/BioGRID) [PMID 25901680, 26344197, 29143818, 33479117, 33961781, 35271311]; RPL14 (IntAct/BioGRID) [PMID 22939629, 25901680, 26344197, 28514442, 29143818, 30021884 and 3 more].
RPL4 interacts with RPL15 (IntAct/BioGRID) [PMID 22939629, 25901680, 26344197, 29143818, 33479117, 33961781]; RPL17 (IntAct/BioGRID) [PMID 22939629, 25901680, 26344197, 29143818, 33479117, 33961781 and 2 more]; RPL18 (IntAct/BioGRID) [PMID 22939629, 25901680, 26344197, 29143818, 30021884, 33479117 and 2 more]; RPL18A (IntAct/BioGRID) [PMID 22939629, 25901680, 26344197, 28514442, 29143818, 30021884 and 2 more]; RPL19 (IntAct/BioGRID) [PMID 22939629, 25901680, 26344197, 29143818, 33479117, 35271311]; RPL21 (IntAct/BioGRID) [PMID 22939629, 25901680, 26344197, 29143818, 33479117, 35271311]; RPL22 (IntAct/BioGRID) [PMID 22939629, 25901680, 26344197, 29143818, 33479117, 35271311 and 1 more]; RPL23 (IntAct/BioGRID) [PMID 22939629, 25901680, 26344197, 29143818, 35831314]; RPL23A (IntAct/BioGRID) [PMID 22939629, 25901680, 26344197, 29143818, 33479117, 35271311 and 1 more]; RPL23AP32 (BioGRID) [PMID 33961781]; RPL24 (IntAct/BioGRID) [PMID 22939629, 25901680, 26344197, 29143818, 33479117, 35271311 and 1 more]; RPL26 (IntAct/BioGRID) [PMID 25901680, 26344197, 29143818, 33479117]; RPL26L1 (BioGRID) [PMID 26344197, 33961781, 35271311]; RPL27 (IntAct/BioGRID) [PMID 22939629, 25901680, 26344197, 29143818, 33479117, 33961781 and 2 more]; RPL27A (IntAct/BioGRID) [PMID 25901680, 26344197, 29143818, 33479117, 35271311]; RPL28 (IntAct/BioGRID) [PMID 25901680, 28514442, 29143818, 30021884, 33479117, 33961781]; RPL29 (IntAct/BioGRID) [PMID 22939629, 25901680, 29143818, 33479117, 35831314]; RPL3 (IntAct/BioGRID) [PMID 22939629, 25901680, 26344197, 29143818, 33479117, 33961781 and 1 more]; RPL30 (IntAct/BioGRID/HPRD) [PMID 14743216, 22939629, 25901680, 26344197, 28514442, 29143818 and 4 more]; RPL31 (IntAct/BioGRID) [PMID 22939629, 25901680, 26344197, 29143818, 35271311, 35831314]; RPL32 (IntAct/BioGRID) [PMID 22939629, 25901680, 26344197, 29143818, 33479117, 33961781 and 1 more]; RPL34 (IntAct/BioGRID) [PMID 25901680, 26344197, 29143818, 33479117, 35271311]; RPL35 (IntAct/BioGRID) [PMID 25901680, 26344197, 29143818, 33479117, 33961781, 35271311]; RPL35A (IntAct/BioGRID) [PMID 25901680, 26344197, 29143818, 33479117]; RPL36 (IntAct/BioGRID) [PMID 22939629, 25901680, 26344197, 29143818, 33479117, 33961781 and 1 more].